GO term: mucus secretion
Species: Gallus gallus
Database: Gene Ontology annotations
Description: The regulated release of mucus by the mucosa. Mucus is a viscous slimy secretion consisting of mucins and various inorganic salts dissolved in water, with suspended epithelial cells and leukocytes. The mucosa, or mucous membrane, is the membrane covered with epithelium that lines the tubular organs of the body. Mucins are carbohydrate-rich glycoproteins that have a lubricating and protective function.
Identifier: GO:0070254
Synonyms: mucus production
Parent terms: is a body fluid secretion; is a secretion by tissue
Aspect: biological process
Evidence codes: IEA electronic annotation

Genes annotated directly (2):
- ANO1 (anoctamin 1): involved in, IEA
- AGR2 (anterior gradient 2, protein disulphide isomerase family member): involved in, IEA
